GO Biological Process Annotations 2015
Organism: Homo sapiens
Source: Harmonizome

positive regulation of integrin biosynthetic process: AR, NOX1, TGFB2
  Any process that activates or increases the frequency, rate or extent of the chemical reactions and pathways resulting in the formation of integrins. (Gene Ontology, GO_0045726)
nuclear mrna surveillance: DXO, EXOSC10, EXOSC4, EXOSC9, XRN1
  The set of processes involved in identifying and degrading defective or aberrant mRNAs within the nucleus. (Gene Ontology, GO_0071028)
regulation of spermidine biosynthetic process: PAOX
  Any process that modulates the frequency, rate or extent of spermidine biosynthetic process. (Gene Ontology, GO_1901304)
import across plasma membrane: ATP1A1, ATP1B1, ATP2B4, FXYD2, SLC7A2, SLC9A1
  The directed movement of some substance from outside of a cell, across the plasma membrane and into the cytosol. (Gene Ontology, GO_0098739)
negative regulation of mitochondrial fission: PINK1
  Any process that decreases the rate, frequency or extent of mitochondrial fission. Mitochondrial fission is the division of a mitochondrion within a cell to form two or more separate mitochondrial compartments. (Gene Ontology, GO_0090258)
netrin-activated signaling pathway: DCC, PTK2, UNC5C
  A series of molecular events initiated by the binding of a netrin protein to a receptor on the surface of the target cell, and ending with regulation of a downstream cellular process, e.g. transcription. Netrins can act as chemoattractant signals for some cells and chemorepellent signals for others. Netrins also have roles outside of cell and axon guidance. (Gene Ontology, GO_0038007)
natural killer cell chemotaxis: PIK3CD, PIK3CG, XCL1
  The directed movement of a natural killer cell guided by a specific chemical concentration gradient. Movement may be towards a higher concentration (positive chemotaxis) or towards a lower concentration (negative chemotaxis). (Gene Ontology, GO_0035747)
rrna pseudouridine synthesis: DKC1, NHP2
  The intramolecular conversion of uridine to pseudouridine in an rRNA molecule. (Gene Ontology, GO_0031118)
regulation of nucleotide-excision repair: CUL4A, RAD52
  Any process that modulates the frequency, rate or extent of nucleotide-excision repair. (Gene Ontology, GO_2000819)
negative regulation of transposon integration: ZNF91, ZNF93
  Any process that stops, prevents, or reduces the frequency, rate or extent of transposon integration, a process in which a transposable element is incorporated into another DNA molecule. (Gene Ontology, GO_0070895)
medium-chain fatty acid catabolic process: ACADM
  The chemical reactions and pathways resulting in the breakdown of any fatty acid with a chain length of between C6 and C12. (Gene Ontology, GO_0051793)
histone h4-r3 demethylation: JMJD6
  The modification of histone H4 by the removal of a methyl group from arginine at position 3 of the histone. (Gene Ontology, GO_0070079)
negative regulation of cholesterol metabolic process: APOE, SCAP, SOD1
  Any process that decreases the rate, frequency, or extent of cholesterol metabolism, the chemical reactions and pathways involving cholesterol, cholest-5-en-3 beta-ol, the principal sterol of vertebrates and the precursor of many steroids, including bile acids and steroid hormones. (Gene Ontology, GO_0090206)
pronephric nephron tubule development: HNF1B
  The process whose specific outcome is the progression of a pronephric nephron tubule over time, from its formation to the mature structure. The pronephric nephron tubule is an epithelial tube that is part of the pronephric nephron and connects the filtration unit (glomerulus or glomus) of the pronephros to the pronephric duct. (Gene Ontology, GO_0039020)
protein import into peroxisome membrane: PEX16, PEX19, PEX26, PEX3, PEX5, RAB8B
  The targeting of proteins into the peroxisomal membrane. The process is not well understood, but both signals and mechanism differ from those involved in peroxisomal matrix protein import. (Gene Ontology, GO_0045046)
metanephric proximal tubule development: PKD1
  The process whose specific outcome is the progression of the metanephric proximal tubule over time, from its formation to the mature structure. The metanephric proximal tubule is a metanephric nephron tubule that connects Bowman's capsule to the descending thin limb of the loop of Henle in the metanephros. It has a brush border epithelial morphology. (Gene Ontology, GO_0072237)
prostate gland morphogenetic growth: ESR1, FGFR2, SHH
  The differential increase in size or mass of the prostate gland that contributes to the gland attaining its form. (Gene Ontology, GO_0060737)
l-aspartate transmembrane transport: SLC1A6, SLC25A12, SLC25A13, SLC38A7
  The directed movement of L-aspartate across a membrane. (Gene Ontology, GO_0089712)
regulation of ip-10 production: MAVS
  Any process that modulates the frequency, rate, or extent of production of IP-10. (Gene Ontology, GO_0071658)
eye pigment granule organization: SHROOM2
  A process that is carried out at the cellular level which results in the assembly, arrangement of constituent parts, or disassembly of intracellular pigment storage granules in the eye. (Gene Ontology, GO_0008057)
regulation of mrna cleavage: TMBIM6
  Any process that modulates the frequency, rate or extent of mRNA cleavage, any process in which a pre-mRNA or mRNA molecule is cleaved at specific sites or in a regulated manner. (Gene Ontology, GO_0031437)
negative regulation of ribonuclease activity: TMBIM6
  Any process that decreases the rate, frequency, or extent of ribonuclease activity, catalysis of the hydrolysis of phosphodiester bonds in chains of RNA. (Gene Ontology, GO_0060701)
n-glycan processing to lysosome: GNPTG
  The modification of high-mannose N-glycans by UDP-N-acetylglucosamine-lysosomal-enzyme N-acetylglucosaminephosphotransferase and the subsequent removal of the N-acetylglucosamine residues yielding mannose-6-P that occurs in the ER-Golgi apparatus to N-glycans destined for the lysosome. (Gene Ontology, GO_0016256)
regulation of single-stranded telomeric dna binding: ACD
  Any process that modulates the frequency, rate or extent of binding to single-stranded telomeric DNA. (Gene Ontology, GO_0060380)
organism emergence from protective structure: GRN, RBBP8, SMARCA4, SMARCB1
  The developmental process in which an organism emerges from a surrounding protective structure such as an egg or pupa case. (Gene Ontology, GO_0071684)
negative regulation of apoptotic cell clearance: HMGB1
  Any process that stops, prevents or reduces the frequency, rate or extent of apoptotic cell clearance. (Gene Ontology, GO_2000426)
negative regulation of anion channel activity: ANO9, TCAF2
  Any process that stops, prevents, or reduces the frequency, rate, or extent of the anion channel activity. (Gene Ontology, GO_0010360)
regulation of calcium ion binding: PLN, SLN
  Any process that modulates the frequency, rate or extent of calcium ion binding. (Gene Ontology, GO_1901876)
regulation of fasl biosynthetic process: JAK3
  Any process that modulates the frequency, rate or extent of the chemical reactions and pathways resulting in the formation of FasL. (Gene Ontology, GO_0045219)
negative regulation of osteoclast proliferation: GREM1, TNFAIP3
  Any process that decreases the rate, frequency, or extent of the multiplication or reproduction of osteoclasts, resulting in the expansion of an osteoclast cell population. (Gene Ontology, GO_0090291)
